proline-rich region binding (GO:0070064)
Homo sapiens, miEAA, GO Annotations indirect mature

microRNAs (629):
hsa-let-7a-2-3p, hsa-let-7a-3p, hsa-let-7a-5p, hsa-let-7b-5p, hsa-let-7c-5p, hsa-let-7d-5p, hsa-let-7e-5p, hsa-let-7f-5p, hsa-let-7g-3p, hsa-let-7g-5p, hsa-let-7i-5p, hsa-miR-1-3p, hsa-miR-101-3p, hsa-miR-105-5p, hsa-miR-106a-5p, hsa-miR-106b-5p, hsa-miR-1178-3p, hsa-miR-1193, hsa-miR-1199-3p, hsa-miR-1200, hsa-miR-1224-3p, hsa-miR-1224-5p, hsa-miR-122b-3p, hsa-miR-1233-5p, hsa-miR-1234-3p,
hsa-miR-1236-3p, hsa-miR-1238-5p, hsa-miR-124-3p, hsa-miR-1243, hsa-miR-1245b-5p, hsa-miR-1253, hsa-miR-1257, hsa-miR-125b-2-3p, hsa-miR-125b-5p, hsa-miR-126-5p, hsa-miR-1260a, hsa-miR-1260b, hsa-miR-1271-5p, hsa-miR-1273h-5p, hsa-miR-1276, hsa-miR-1277-5p, hsa-miR-1292-5p, hsa-miR-1293, hsa-miR-1299, hsa-miR-130b-3p, hsa-miR-130b-5p, hsa-miR-1321, hsa-miR-134-3p, hsa-miR-1343-5p, hsa-miR-136-5p,
hsa-miR-138-5p, hsa-miR-142-5p, hsa-miR-145-3p, hsa-miR-1468-3p, hsa-miR-146a-5p, hsa-miR-147a, hsa-miR-148b-3p, hsa-miR-149-3p, hsa-miR-149-5p, hsa-miR-152-3p, hsa-miR-1537-5p, hsa-miR-155-5p, hsa-miR-15a-5p, hsa-miR-15b-5p, hsa-miR-16-1-3p, hsa-miR-16-5p, hsa-miR-17-3p, hsa-miR-17-5p, hsa-miR-181b-5p, hsa-miR-182-5p, hsa-miR-183-5p, hsa-miR-185-3p, hsa-miR-186-5p, hsa-miR-188-3p, hsa-miR-18a-5p,
hsa-miR-18b-5p, hsa-miR-1908-5p, hsa-miR-190a-3p, hsa-miR-1910-3p, hsa-miR-1915-5p, hsa-miR-192-3p, hsa-miR-193a-3p, hsa-miR-193b-3p, hsa-miR-194-5p, hsa-miR-195-5p, hsa-miR-196a-5p, hsa-miR-197-3p, hsa-miR-1976, hsa-miR-19a-3p, hsa-miR-19b-1-5p, hsa-miR-19b-3p, hsa-miR-200b-3p, hsa-miR-200c-3p, hsa-miR-202-3p, hsa-miR-203a-3p, hsa-miR-203a-5p, hsa-miR-204-3p, hsa-miR-206, hsa-miR-20a-5p, hsa-miR-20b-5p,
hsa-miR-21-3p, hsa-miR-211-3p, hsa-miR-211-5p, hsa-miR-214-5p, hsa-miR-216b-3p, hsa-miR-218-5p, hsa-miR-221-5p, hsa-miR-222-3p, hsa-miR-223-5p, hsa-miR-224-3p, hsa-miR-224-5p, hsa-miR-2392, hsa-miR-24-1-5p, hsa-miR-24-2-5p, hsa-miR-24-3p, hsa-miR-2681-5p, hsa-miR-2682-3p, hsa-miR-26b-5p, hsa-miR-27a-3p, hsa-miR-2861, hsa-miR-296-3p, hsa-miR-297, hsa-miR-298, hsa-miR-29a-3p, hsa-miR-29a-5p,
hsa-miR-302a-3p, hsa-miR-302b-3p, hsa-miR-302c-3p, hsa-miR-302d-3p, hsa-miR-302e, hsa-miR-30a-5p, hsa-miR-30b-3p, hsa-miR-30c-1-3p, hsa-miR-30c-2-3p, hsa-miR-30c-5p, hsa-miR-3122, hsa-miR-3126-5p, hsa-miR-3127-5p, hsa-miR-3129-3p, hsa-miR-3135a, hsa-miR-3136-3p, hsa-miR-3140-5p, hsa-miR-3142, hsa-miR-3147, hsa-miR-3148, hsa-miR-3150a-3p, hsa-miR-3151-5p, hsa-miR-3152-5p, hsa-miR-3153, hsa-miR-3156-3p,
hsa-miR-3157-5p, hsa-miR-3161, hsa-miR-3163, hsa-miR-3165, hsa-miR-3170, hsa-miR-3173-3p, hsa-miR-3175, hsa-miR-3177-5p, hsa-miR-3179, hsa-miR-3183, hsa-miR-3184-5p, hsa-miR-3187-3p, hsa-miR-3189-5p, hsa-miR-3190-5p, hsa-miR-3191-5p, hsa-miR-3202, hsa-miR-320a-3p, hsa-miR-320b, hsa-miR-320c, hsa-miR-320d, hsa-miR-323a-5p, hsa-miR-323b-3p, hsa-miR-326, hsa-miR-329-3p, hsa-miR-330-5p,
hsa-miR-331-3p, hsa-miR-335-3p, hsa-miR-335-5p, hsa-miR-338-3p, hsa-miR-338-5p, hsa-miR-340-5p, hsa-miR-342-3p, hsa-miR-342-5p, hsa-miR-34a-3p, hsa-miR-34a-5p, hsa-miR-34b-3p, hsa-miR-34c-5p, hsa-miR-3609, hsa-miR-361-3p, hsa-miR-361-5p, hsa-miR-362-3p, hsa-miR-362-5p, hsa-miR-3621, hsa-miR-3622b-5p, hsa-miR-363-5p, hsa-miR-3648, hsa-miR-3652, hsa-miR-3658, hsa-miR-365a-3p, hsa-miR-365b-3p,
hsa-miR-3662, hsa-miR-3663-5p, hsa-miR-3667-3p, hsa-miR-3667-5p, hsa-miR-3675-5p, hsa-miR-3685, hsa-miR-3689a-3p, hsa-miR-3689b-3p, hsa-miR-3689c, hsa-miR-369-3p, hsa-miR-3714, hsa-miR-372-3p, hsa-miR-373-3p, hsa-miR-374a-3p, hsa-miR-374a-5p, hsa-miR-374b-5p, hsa-miR-375-3p, hsa-miR-378a-5p, hsa-miR-380-5p, hsa-miR-381-5p, hsa-miR-383-3p, hsa-miR-383-5p, hsa-miR-384, hsa-miR-3907, hsa-miR-3913-5p,
hsa-miR-3919, hsa-miR-3922-5p, hsa-miR-3924, hsa-miR-3934-3p, hsa-miR-3936, hsa-miR-3937, hsa-miR-3940-5p, hsa-miR-3941, hsa-miR-3942-5p, hsa-miR-3973, hsa-miR-3976, hsa-miR-423-5p, hsa-miR-424-5p, hsa-miR-425-5p, hsa-miR-4261, hsa-miR-4267, hsa-miR-4270, hsa-miR-4279, hsa-miR-429, hsa-miR-4300, hsa-miR-4301, hsa-miR-4302, hsa-miR-4308, hsa-miR-4311, hsa-miR-432-3p,
hsa-miR-4324, hsa-miR-4418, hsa-miR-4425, hsa-miR-4429, hsa-miR-4430, hsa-miR-4438, hsa-miR-4441, hsa-miR-4447, hsa-miR-4457, hsa-miR-4458, hsa-miR-4464, hsa-miR-4471, hsa-miR-4472, hsa-miR-448, hsa-miR-4481, hsa-miR-4483, hsa-miR-4492, hsa-miR-4498, hsa-miR-449a, hsa-miR-4500, hsa-miR-4508, hsa-miR-450a-1-3p, hsa-miR-4511, hsa-miR-4524a-5p, hsa-miR-4524b-5p,
hsa-miR-4528, hsa-miR-4529-5p, hsa-miR-4533, hsa-miR-4537, hsa-miR-454-5p, hsa-miR-455-3p, hsa-miR-4633-3p, hsa-miR-4641, hsa-miR-4643, hsa-miR-4646-5p, hsa-miR-4648, hsa-miR-4651, hsa-miR-4654, hsa-miR-4659a-3p, hsa-miR-4659b-3p, hsa-miR-466, hsa-miR-4664-5p, hsa-miR-4666a-3p, hsa-miR-4666a-5p, hsa-miR-4672, hsa-miR-4690-3p, hsa-miR-4691-3p, hsa-miR-4691-5p, hsa-miR-4694-3p, hsa-miR-4694-5p,
hsa-miR-4695-5p, hsa-miR-4701-5p, hsa-miR-4703-5p, hsa-miR-4708-5p, hsa-miR-4709-3p, hsa-miR-4715-5p, hsa-miR-4716-3p, hsa-miR-4718, hsa-miR-4720-3p, hsa-miR-4720-5p, hsa-miR-4722-3p, hsa-miR-4723-3p, hsa-miR-4723-5p, hsa-miR-4728-5p, hsa-miR-4731-5p, hsa-miR-4735-3p, hsa-miR-4739, hsa-miR-4745-5p, hsa-miR-4746-3p, hsa-miR-4747-5p, hsa-miR-4748, hsa-miR-4751, hsa-miR-4753-3p, hsa-miR-4756-3p, hsa-miR-4756-5p,
hsa-miR-4757-5p, hsa-miR-4758-3p, hsa-miR-4758-5p, hsa-miR-4768-5p, hsa-miR-4769-5p, hsa-miR-4774-3p, hsa-miR-4778-3p, hsa-miR-4779, hsa-miR-4781-3p, hsa-miR-4781-5p, hsa-miR-4782-5p, hsa-miR-4789-3p, hsa-miR-4789-5p, hsa-miR-4796-3p, hsa-miR-4797-5p, hsa-miR-4799-3p, hsa-miR-4803, hsa-miR-4804-3p, hsa-miR-484, hsa-miR-490-3p, hsa-miR-491-3p, hsa-miR-491-5p, hsa-miR-494-3p, hsa-miR-497-5p, hsa-miR-4999-5p,
hsa-miR-5001-5p, hsa-miR-5008-5p, hsa-miR-5009-3p, hsa-miR-500a-5p, hsa-miR-5010-3p, hsa-miR-5011-5p, hsa-miR-502-5p, hsa-miR-503-5p, hsa-miR-505-3p, hsa-miR-5087, hsa-miR-5089-5p, hsa-miR-509-3-5p, hsa-miR-509-5p, hsa-miR-511-3p, hsa-miR-512-3p, hsa-miR-513a-5p, hsa-miR-513b-5p, hsa-miR-515-5p, hsa-miR-516b-5p, hsa-miR-5189-3p, hsa-miR-518a-5p, hsa-miR-518c-5p, hsa-miR-5196-5p, hsa-miR-5197-3p, hsa-miR-5197-5p,
hsa-miR-519d-3p, hsa-miR-519d-5p, hsa-miR-519e-5p, hsa-miR-520a-3p, hsa-miR-520b-3p, hsa-miR-520c-3p, hsa-miR-520d-3p, hsa-miR-520e-3p, hsa-miR-522-3p, hsa-miR-526b-3p, hsa-miR-527, hsa-miR-532-3p, hsa-miR-541-5p, hsa-miR-544b, hsa-miR-545-3p, hsa-miR-548a-3p, hsa-miR-548a-5p, hsa-miR-548ab, hsa-miR-548ad-5p, hsa-miR-548ae-5p, hsa-miR-548ah-5p, hsa-miR-548aj-5p, hsa-miR-548ak, hsa-miR-548am-5p, hsa-miR-548an,
hsa-miR-548ap-5p, hsa-miR-548aq-5p, hsa-miR-548ar-3p, hsa-miR-548ar-5p, hsa-miR-548as-5p, hsa-miR-548au-5p, hsa-miR-548av-5p, hsa-miR-548aw, hsa-miR-548ay-5p, hsa-miR-548az-3p, hsa-miR-548b-3p, hsa-miR-548b-5p, hsa-miR-548bb-5p, hsa-miR-548c-5p, hsa-miR-548d-5p, hsa-miR-548e-3p, hsa-miR-548f-3p, hsa-miR-548f-5p, hsa-miR-548g-5p, hsa-miR-548h-5p, hsa-miR-548i, hsa-miR-548j-5p, hsa-miR-548k, hsa-miR-548n, hsa-miR-548o-5p,
hsa-miR-548q, hsa-miR-548w, hsa-miR-548x-5p, hsa-miR-548y, hsa-miR-556-5p, hsa-miR-5571-3p, hsa-miR-5572, hsa-miR-558, hsa-miR-5580-3p, hsa-miR-5582-3p, hsa-miR-5583-5p, hsa-miR-5587-5p, hsa-miR-5588-5p, hsa-miR-5589-5p, hsa-miR-559, hsa-miR-5590-3p, hsa-miR-5591-5p, hsa-miR-563, hsa-miR-567, hsa-miR-5681a, hsa-miR-5685, hsa-miR-5692b, hsa-miR-5692c, hsa-miR-5695, hsa-miR-5698,
hsa-miR-5699-5p, hsa-miR-5700, hsa-miR-5706, hsa-miR-574-5p, hsa-miR-576-3p, hsa-miR-583, hsa-miR-586, hsa-miR-590-3p, hsa-miR-593-3p, hsa-miR-593-5p, hsa-miR-599, hsa-miR-603, hsa-miR-605-5p, hsa-miR-6077, hsa-miR-608, hsa-miR-6089, hsa-miR-6090, hsa-miR-6128, hsa-miR-613, hsa-miR-6134, hsa-miR-619-5p, hsa-miR-620, hsa-miR-625-5p, hsa-miR-646, hsa-miR-6499-3p,
hsa-miR-6500-3p, hsa-miR-6500-5p, hsa-miR-6504-3p, hsa-miR-6506-5p, hsa-miR-651-3p, hsa-miR-6511a-5p, hsa-miR-6513-5p, hsa-miR-653-3p, hsa-miR-655-5p, hsa-miR-659-5p, hsa-miR-660-3p, hsa-miR-663a, hsa-miR-668-3p, hsa-miR-6726-5p, hsa-miR-6727-3p, hsa-miR-6733-5p, hsa-miR-6735-3p, hsa-miR-6737-5p, hsa-miR-6739-5p, hsa-miR-6740-3p, hsa-miR-6742-5p, hsa-miR-6744-3p, hsa-miR-6745, hsa-miR-6747-3p, hsa-miR-6747-5p,
hsa-miR-6748-3p, hsa-miR-6748-5p, hsa-miR-6751-3p, hsa-miR-6754-5p, hsa-miR-6756-5p, hsa-miR-6758-5p, hsa-miR-676-5p, hsa-miR-6763-5p, hsa-miR-6764-3p, hsa-miR-6766-5p, hsa-miR-6768-5p, hsa-miR-6769a-5p, hsa-miR-6769b-3p, hsa-miR-6769b-5p, hsa-miR-6778-5p, hsa-miR-6779-3p, hsa-miR-6779-5p, hsa-miR-6780a-5p, hsa-miR-6781-3p, hsa-miR-6782-5p, hsa-miR-6785-5p, hsa-miR-6786-3p, hsa-miR-6787-5p, hsa-miR-6788-5p, hsa-miR-6789-3p,
hsa-miR-6791-3p, hsa-miR-6792-3p, hsa-miR-6794-5p, hsa-miR-6796-3p, hsa-miR-6796-5p, hsa-miR-6799-5p, hsa-miR-6801-3p, hsa-miR-6802-5p, hsa-miR-6809-3p, hsa-miR-6810-3p, hsa-miR-6812-5p, hsa-miR-6815-5p, hsa-miR-6817-3p, hsa-miR-6818-5p, hsa-miR-6819-3p, hsa-miR-6819-5p, hsa-miR-6824-3p, hsa-miR-6825-5p, hsa-miR-6826-3p, hsa-miR-6827-5p, hsa-miR-6829-3p, hsa-miR-6833-3p, hsa-miR-6838-5p, hsa-miR-6841-3p, hsa-miR-6843-3p,
hsa-miR-6845-3p, hsa-miR-6848-3p, hsa-miR-6849-3p, hsa-miR-6855-5p, hsa-miR-6856-5p, hsa-miR-6864-5p, hsa-miR-6865-5p, hsa-miR-6867-5p, hsa-miR-6870-5p, hsa-miR-6873-3p, hsa-miR-6873-5p, hsa-miR-6874-5p, hsa-miR-6875-3p, hsa-miR-6875-5p, hsa-miR-6877-3p, hsa-miR-6879-3p, hsa-miR-6881-5p, hsa-miR-6883-5p, hsa-miR-6884-3p, hsa-miR-6885-3p, hsa-miR-6890-5p, hsa-miR-6891-5p, hsa-miR-708-5p, hsa-miR-7106-5p, hsa-miR-7107-5p,
hsa-miR-7110-3p, hsa-miR-7111-5p, hsa-miR-7112-3p, hsa-miR-7150, hsa-miR-7151-3p, hsa-miR-7154-3p, hsa-miR-7155-3p, hsa-miR-744-5p, hsa-miR-7515, hsa-miR-758-5p, hsa-miR-762, hsa-miR-765, hsa-miR-766-3p, hsa-miR-766-5p, hsa-miR-7706, hsa-miR-7845-5p, hsa-miR-7853-5p, hsa-miR-7854-3p, hsa-miR-7975, hsa-miR-8054, hsa-miR-8059, hsa-miR-8066, hsa-miR-8068, hsa-miR-8069, hsa-miR-8073,
hsa-miR-8080, hsa-miR-8084, hsa-miR-8485, hsa-miR-874-5p, hsa-miR-875-3p, hsa-miR-876-3p, hsa-miR-877-3p, hsa-miR-885-3p, hsa-miR-887-5p, hsa-miR-888-5p, hsa-miR-889-3p, hsa-miR-891b, hsa-miR-892b, hsa-miR-9-5p, hsa-miR-920, hsa-miR-922, hsa-miR-92a-3p, hsa-miR-92b-3p, hsa-miR-93-5p, hsa-miR-939-5p, hsa-miR-941, hsa-miR-942-5p, hsa-miR-944, hsa-miR-95-3p, hsa-miR-9500,
hsa-miR-96-5p, hsa-miR-98-5p, hsa-miR-99a-3p, hsa-miR-99b-3p
